Gene list: E2F-enabled inhibition of pre-replication complex formation
Species: Homo sapiens
Database: Harmonizome dataset Reactome Pathways 2024
Link: https://reactome.org/PathwayBrowser/#/R-HSA-113507
Set type: pathway
Association: protein-pathway associations from curated pathways
Measurement: association by literature curation

Genes (9):
- CCNB1 (cyclin B1)
- CDK1 (cyclin dependent kinase 1)
- MCM8 (minichromosome maintenance 8 homologous recombination repair factor)
- ORC1 (origin recognition complex subunit 1)
- ORC2 (origin recognition complex subunit 2)
- ORC3 (origin recognition complex subunit 3)
- ORC4 (origin recognition complex subunit 4)
- ORC5 (origin recognition complex subunit 5)
- ORC6 (origin recognition complex subunit 6)
